GO term: cellular bud neck
Species: Aspergillus nidulans FGSC A4
Database: Gene Ontology annotations
Description: The constriction between the mother cell and daughter cell (bud) in an organism that reproduces by budding.
Identifier: GO:0005935
Parent terms: is a site of polarized growth; part of cellular bud
Child terms with annotated genes: cellular bud neck contractile ring (1); cellular bud neck septin structure (2)
Aspect: cellular component
Evidence codes: IBA biological aspect of ancestor; IEA electronic annotation

Genes annotated directly (1):
- ANIA_03936 (uncharacterized protein): is active in, IBA

Genes annotated directly: located in, IEA (14):
ssdA, pbsA, ANIA_04085, exo70, chsA, ANIA_06288, ANIA_01545, ANIA_09467, ANIA_00163, ANIA_05529, cdcA, ANIA_04685, bimG, ANIA_05011

Further genes annotated to more specific terms (2):
- acnA
- nap1 (histone chaperone NAP1)
